Abnormal vertebral morphology
Homo sapiens, Human Phenotype Ontology gene annotations

An abnormality of one or more of the vertebrae.

Identifier: HP:0003468
Synonyms: Abnormal vertebrae; Abnormality of the vertebrae; Vertebral anomalies
Parent terms: is a Abnormality of the vertebral column
Child terms with annotated genes: Vertebral compression fracture (41); Abnormal vertebral body morphology (358); Vertebral segmentation defect (168); Osteoporosis of vertebrae (21); Multiple small vertebral fractures (3); Punctate vertebral calcifications (3); Vertebral hyperostosis (2); Aplasia/Hypoplasia of the vertebrae (37); Morbus Scheuermann (2); Schmorl's node (3); Abnormal number of vertebrae (4); Fractured vertebra (1); Abnormally ossified vertebrae (27); Abnormal vertebral epiphysis morphology (2); Sclerotic vertebral body (2)
Further genes annotated only to more specific terms: 437

Genes with this phenotype in their diseases (59):
- ACVR1 (activin A receptor type 1): Fibrodysplasia ossificans progressiva (ORPHA:337, very frequent)
- AFF4 (ALF transcription elongation factor 4): Cognitive impairment-coarse facies-heart defects-obesity-pulmonary involvement-short stature-skeletal dysplasia syndrome (ORPHA:444077, frequent)
- AGA (aspartylglucosaminidase): Aspartylglucosaminuria (ORPHA:93, occasional)
- AHI1 (Abelson helper integration site 1): Joubert syndrome with ocular anomaly (ORPHA:220493, occasional)
- APC2 (APC regulator of Wnt signaling pathway 2): Sotos syndrome (ORPHA:821, very rare)
- CDON (cell adhesion associated, oncogene regulated): Septopreoptic holoprosencephaly (ORPHA:280195, frequent)
- CEP120 (centrosomal protein 120): Joubert syndrome with ocular anomaly (ORPHA:220493, occasional)
- CEP41 (centrosomal protein 41): Joubert syndrome with ocular anomaly (ORPHA:220493, occasional)
- COL10A1 (collagen type X alpha 1 chain): Metaphyseal chondrodysplasia, Schmid type (ORPHA:174, occasional)
- COL11A2 (collagen type XI alpha 2 chain): Autosomal recessive otospondylomegaepiphyseal dysplasia (ORPHA:1427, very frequent)
- COL2A1 (collagen type II alpha 1 chain): Spondylometaphyseal dysplasia, 'corner fracture' type (ORPHA:93315, very frequent); Spondyloepimetaphyseal dysplasia congenita, Strudwick type (ORPHA:93346, frequent)
- COLEC11 (collectin subfamily member 11): 3MC syndrome 2 (OMIM:265050)
- CPLX1 (complexin 1): Wolf-Hirschhorn syndrome (ORPHA:280, frequent)
- CRIPTO (cripto, EGF-CFC family member): Septopreoptic holoprosencephaly (ORPHA:280195, frequent)
- CTBP1 (C-terminal binding protein 1): Wolf-Hirschhorn syndrome (ORPHA:280, frequent)
- CTSA (cathepsin A): Galactosialidosis (ORPHA:351, very frequent)
- DACT1 (dishevelled binding antagonist of beta catenin 1): Townes-Brocks syndrome (ORPHA:857, occasional)
- DDRGK1 (DDRGK domain containing 1): Spondyloepimetaphyseal dysplasia, Shohat type (ORPHA:93352, frequent)
- DISP1 (dispatched RND transporter family member 1): Septopreoptic holoprosencephaly (ORPHA:280195, frequent)
- DLL1 (delta like canonical Notch ligand 1): neurodevelopmental disorder with nonspecific brain abnormalities and with or without seizures (OMIM:618709, 4/15); Septopreoptic holoprosencephaly (ORPHA:280195, frequent)
- ESCO2 (establishment of sister chromatid cohesion N-acetyltransferase 2): Juberg-Hayward syndrome (ORPHA:2319, frequent)
- FANCB (FA complementation group B): Fanconi anemia complementation group B (OMIM:300514)
- FGF8 (fibroblast growth factor 8): Septopreoptic holoprosencephaly (ORPHA:280195, frequent)
- FN1 (fibronectin 1): Spondylometaphyseal dysplasia, 'corner fracture' type (ORPHA:93315, very frequent)
- FOXF1 (forkhead box F1): Congenital alveolar capillary dysplasia (ORPHA:210122, occasional)
- FOXH1 (forkhead box H1): Septopreoptic holoprosencephaly (ORPHA:280195, frequent)
- GAS1 (growth arrest specific 1): Septopreoptic holoprosencephaly (ORPHA:280195, frequent)
- GLI2 (GLI family zinc finger 2): Septopreoptic holoprosencephaly (ORPHA:280195, frequent)
- HIBCH (3-hydroxyisobutyryl-CoA hydrolase): Neurodegeneration due to 3-hydroxyisobutyryl-CoA hydrolase deficiency (ORPHA:88639, frequent); 3-hydroxyisobutyryl-CoA hydrolase deficiency (OMIM:250620)
- IDUA (alpha-L-iduronidase): Hurler syndrome (ORPHA:93473, very frequent); Hurler-Scheie syndrome (ORPHA:93476, very frequent)
- INPP5E (inositol polyphosphate-5-phosphatase E): Joubert syndrome with ocular anomaly (ORPHA:220493, occasional)
- JKAMP (JNK1/MAPK8 associated membrane protein): neurodevelopmental disorder with seizures and impaired intellectual and language development (OMIM:621533, 1/1)
- KDM1A (lysine demethylase 1A): palatal anomalies-widely spaced teeth-facial dysmorphism-developmental delay syndrome (OMIM:616728)
- KIF7 (kinesin family member 7): Multiple epiphyseal dysplasia-macrocephaly-facial dysmorphism syndrome (ORPHA:166024, very rare)
- LETM1 (leucine zipper and EF-hand containing transmembrane protein 1): Wolf-Hirschhorn syndrome (ORPHA:280, frequent)
- MBTPS2 (membrane bound transcription factor peptidase, site 2): Ichthyosis follicularis-alopecia-photophobia syndrome (ORPHA:2273, occasional)
- MKS1 (MKS transition zone complex subunit 1): Joubert syndrome with ocular anomaly (ORPHA:220493, occasional)
- NEK9 (NIMA related kinase 9): Nevus comedonicus syndrome (ORPHA:64754, occasional)
- NELFA (negative elongation factor complex member A): Wolf-Hirschhorn syndrome (ORPHA:280, frequent)
- NODAL (nodal growth differentiation factor): Septopreoptic holoprosencephaly (ORPHA:280195, frequent)
- NSD1 (nuclear receptor binding SET domain protein 1): Sotos syndrome (ORPHA:821, very rare)
- NSD2 (nuclear receptor binding SET domain protein 2): Wolf-Hirschhorn syndrome (ORPHA:280, frequent)
- PIGG (phosphatidylinositol glycan anchor biosynthesis class G (EMM blood group)): Wolf-Hirschhorn syndrome (ORPHA:280, frequent)
- POR (cytochrome p450 oxidoreductase): Congenital adrenal hyperplasia due to cytochrome P450 oxidoreductase deficiency (ORPHA:95699, occasional)
- PPP1R15B (protein phosphatase 1 regulatory subunit 15B): microcephaly, short stature, and impaired glucose metabolism 2 (OMIM:616817)
- PTCH1 (patched 1): Septopreoptic holoprosencephaly (ORPHA:280195, frequent); Gorlin syndrome (ORPHA:377, occasional)
- PTCH2 (patched 2): Gorlin syndrome (ORPHA:377, occasional)
- RECQL4 (RecQ like helicase 4): Baller-Gerold syndrome (OMIM:218600)
- SALL1 (spalt like transcription factor 1): Townes-Brocks syndrome (ORPHA:857, occasional)
- SH2B1 (SH2B adaptor protein 1): Proximal 16p11.2 microdeletion syndrome (ORPHA:261197, occasional)
- SHH (sonic hedgehog signaling molecule): Septopreoptic holoprosencephaly (ORPHA:280195, frequent)
- SIX3 (SIX homeobox 3): Septopreoptic holoprosencephaly (ORPHA:280195, frequent)
- SOX2 (SRY-box transcription factor 2): Anophthalmia/microphthalmia-esophageal atresia syndrome (ORPHA:77298, occasional)
- STIL (STIL centriolar assembly protein): Septopreoptic holoprosencephaly (ORPHA:280195, frequent)
- SUFU (SUFU negative regulator of hedgehog signaling): Gorlin syndrome (ORPHA:377, occasional)
- TBXT (T-box transcription factor T): sacral agenesis-abnormal ossification of the vertebral bodies-persistent notochordal canal syndrome (OMIM:615709, 3/3)
- TGIF1 (TGFB induced factor homeobox 1): Septopreoptic holoprosencephaly (ORPHA:280195, frequent)
- ZIC2 (Zic family zinc finger 2): Septopreoptic holoprosencephaly (ORPHA:280195, frequent)
- ZIC3 (Zic family zinc finger 3): VACTERL association, X-linked, with or without hydrocephalus (OMIM:314390)

Genes in whose patients this phenotype was looked for and not seen (2):
- ERI1 : Hoxha-Aliu syndrome (OMIM:620662, 0/1)
- PTH1R : chondrodysplasia Blomstrand type (OMIM:215045, 0/3)
